microRNA set: thrombospondin receptor activity (GO:0070053)
Species: Homo sapiens
Database: miEAA, GO Annotations indirect mature

microRNAs (155):
hsa-miR-548ar-5p, hsa-miR-548h-3p, hsa-miR-548ae-5p, hsa-miR-548bb-3p, hsa-miR-4756-5p, hsa-miR-6500-3p, hsa-miR-873-5p, hsa-miR-3202, hsa-miR-548ak, hsa-miR-21-5p, hsa-miR-3614-5p, hsa-miR-6876-5p, hsa-miR-548b-5p, hsa-miR-221-5p, hsa-miR-449b-3p, hsa-miR-548z, hsa-miR-548i, hsa-miR-106b-5p, hsa-miR-8064, hsa-miR-548a-5p, hsa-miR-661, hsa-miR-1224-3p, hsa-miR-4437, hsa-miR-4739, hsa-miR-6747-3p,
hsa-miR-4691-3p, hsa-miR-1306-5p, hsa-miR-8054, hsa-let-7b-5p, hsa-miR-6516-3p, hsa-miR-548as-5p, hsa-miR-3190-5p, hsa-miR-6812-3p, hsa-miR-3116, hsa-miR-6730-5p, hsa-miR-17-5p, hsa-miR-1260a, hsa-miR-4493, hsa-miR-335-5p, hsa-miR-4753-5p, hsa-miR-4740-3p, hsa-miR-1206, hsa-miR-4717-5p, hsa-miR-6872-3p, hsa-miR-548j-5p, hsa-miR-155-5p, hsa-miR-4797-5p, hsa-miR-548as-3p, hsa-miR-34b-3p, hsa-miR-6746-5p,
hsa-miR-4438, hsa-miR-4674, hsa-miR-378g, hsa-miR-548d-3p, hsa-miR-6783-3p, hsa-miR-548aq-5p, hsa-miR-548av-5p, hsa-miR-548c-5p, hsa-miR-548y, hsa-miR-660-3p, hsa-miR-6868-5p, hsa-miR-6792-5p, hsa-miR-423-3p, hsa-miR-7160-5p, hsa-miR-5590-3p, hsa-miR-548o-5p, hsa-miR-6884-5p, hsa-miR-548ab, hsa-miR-4430, hsa-miR-3652, hsa-miR-1260b, hsa-miR-26b-5p, hsa-miR-20a-5p, hsa-miR-4524b-3p, hsa-miR-20b-5p,
hsa-miR-6852-5p, hsa-miR-548au-5p, hsa-miR-4495, hsa-miR-548h-5p, hsa-miR-4722-5p, hsa-miR-6818-3p, hsa-miR-532-3p, hsa-miR-31-5p, hsa-miR-485-5p, hsa-miR-4768-3p, hsa-miR-143-5p, hsa-miR-18a-5p, hsa-miR-4733-3p, hsa-miR-3135b, hsa-miR-548ap-5p, hsa-miR-1343-3p, hsa-miR-124-3p, hsa-miR-4279, hsa-miR-6893-5p, hsa-miR-93-5p, hsa-miR-500b-3p, hsa-miR-548k, hsa-miR-4649-3p, hsa-miR-8485, hsa-miR-1321,
hsa-miR-25-5p, hsa-miR-3613-3p, hsa-miR-940, hsa-miR-4708-5p, hsa-miR-5698, hsa-miR-1-3p, hsa-miR-4529-5p, hsa-miR-455-5p, hsa-miR-548d-5p, hsa-miR-939-3p, hsa-miR-3655, hsa-miR-3187-3p, hsa-miR-142-5p, hsa-miR-448, hsa-miR-6807-5p, hsa-miR-505-3p, hsa-miR-9-5p, hsa-miR-548l, hsa-miR-4478, hsa-miR-7515, hsa-miR-5681a, hsa-miR-766-5p, hsa-miR-122-5p, hsa-miR-4252, hsa-miR-4756-3p,
hsa-miR-548ac, hsa-miR-1827, hsa-miR-548am-5p, hsa-miR-6771-5p, hsa-miR-6778-3p, hsa-miR-6742-3p, hsa-miR-3929, hsa-miR-665, hsa-miR-548an, hsa-miR-548bb-5p, hsa-miR-559, hsa-miR-6749-3p, hsa-miR-519d-3p, hsa-miR-4476, hsa-miR-192-5p, hsa-miR-488-3p, hsa-miR-16-5p, hsa-miR-7974, hsa-miR-548ay-5p, hsa-miR-1976, hsa-miR-8073, hsa-miR-625-3p, hsa-miR-7151-3p, hsa-miR-6808-5p, hsa-miR-548ad-5p,
hsa-miR-6499-3p, hsa-miR-662, hsa-miR-504-3p, hsa-miR-548w, hsa-miR-7106-5p
